neurodevelopmental disorder with speech delay, movement abnormalities, and seizures
Drosophila melanogaster, Alliance of Genome Resources disease annotations

An autosomal dominant intellectual developmental disorder characterized by motor delay with mildly delayed walking, variably impaired intellectual development with poor or absent speech, behavioral abnormalities, early-onset seizures, and movement abnormalities, including tremor, ataxia, and dyskinesias that has material basis in heterozygous mutation in the UNC13A gene on chromosome 19p13.

Identifier: DOID:0061253
Parent terms: is a autosomal dominant intellectual developmental disorder
Evidence codes: IEA electronic annotation

Associated genes (1):
- unc-13 (unc-13): implicated via orthology, IEA based on UNC13A (Hsa)
